Phytophthora capsici: curated Gene Ontology annotations
Source: UniProt-GOA
Evidence codes: EXP inferred from experiment; IDA direct assay

symbiont-mediated killing of host cell (biological process, GO:0001907)
- P15571 (Alpha-elicitin capsicein): involved in, IDA PMID:2776750

extracellular region (cellular component, GO:0005576)
- RxLR207 (RxLR effector protein 207): located in, EXP PMID:30703564
- CRN4 (Crinkler effector protein 4): located in, EXP PMID:23536880

host cell nucleus (cellular component, GO:0042025)
- CRN4: located in, EXP PMID:23536880

host cell plasma membrane (cellular component, GO:0020002)
- RxLR207: located in, EXP PMID:30703564
